nucleoside phosphate metabolic process
Drosophila melanogaster, Gene Ontology annotations

The chemical reactions and pathways involving any phosphorylated nucleoside.

Identifier: GO:0006753
Synonyms: nucleoside phosphate metabolism
Parent terms: is a organophosphate metabolic process; is a nucleobase-containing small molecule metabolic process
Child terms with annotated genes: acyl-CoA metabolic process (65); nucleotide metabolic process (194); nucleoside monophosphate metabolic process (43); nucleoside diphosphate metabolic process (37); purine nucleoside triphosphate metabolic process (72); pyrimidine nucleoside triphosphate metabolic process (10); nucleotide-sugar metabolic process (26); coenzyme A metabolic process (8); nucleoside bisphosphate metabolic process (2); nucleoside phosphate catabolic process (52); nucleoside phosphate biosynthetic process (173)
Aspect: biological process
Evidence codes: IBA biological aspect of ancestor

Genes annotated directly (2):
- CG42813 (uncharacterized protein): involved in, IBA
- CG42814 (uncharacterized protein): involved in, IBA

Further genes annotated to more specific terms (293):
Ac13E, Ac3, Ac76E, Ac78C, Acat1, ACC, AcCoAS, Ack, Acsl, Acsx1L, Acsx1R, Acsx2, Acsx3, Acsx4, ACXA, ACXB, ACXC, ACXD, ACXE, Adk1, Adk2, Adk3, Adsl, Adss, Ak1,
Ak2, Ak3, Ald1, Ald2, AMPdeam, Aprt, Aps, aralar1, ATPCL, ATPsynB, ATPsynbeta, ATPsynbetaL, ATPsynC, ATPsynCF6, ATPsynCF6L, ATPsynD, ATPsyndelta, ATPsynE, ATPsynepsilonL, ATPsynF, ATPsynG, ATPsyngamma, ATPsynGL, ATPsynO, awd,
BckdhA, BckdhB, blw, bur, CG10096, CG10097, CG10738, CG11050, CG11089, CG11095, CG11249, CG11811, CG11883, CG12016, CG12229, CG12268, CG13334, CG13474, CG13771, CG1441, CG14893, CG15458, CG15459, CG15771, CG1635,
CG1638, CG16758, CG17224, CG17300, CG17560, CG17562, CG1774, CG17999, CG18128, CG18586, CG1907, CG2246, CG2964, CG30103, CG30427, CG31183, CG3216, CG32301, CG32305, CG33791, CG33958, CG34342, CG34357, CG3626, CG3788,
CG4020, CG42249, CG42637, CG43373, CG4563, CG4770, CG4830, CG5065, CG5103, CG5214, CG5568, CG5757, CG5828, CG6178, CG6330, CG6650, CG6951, CG7024, CG7059, CG7069, CG7140, CG7362, CG8036, CG8303, CG8306,
CG8834, CG8891, CG9010, CG9541, CG9547, CG9961, CG9993, Cmpk, cn, cN-IIIB, Csas, Ctps, cu, Datp, Dbct, Dhod, DIP2, Dld, dlg1, dnc, dnk, Dpck, dUTPase, Eno, fal,
FarO, fbl, Fign, Fitm, Flad1, Flad2, FucT6, Gale, Galk, Galt, Gapdh1, Gapdh2, Gart, GC1, GC2, Gfat1, Gfat2, Gmd, Gmer, Gmppa, Gmppb, Gnpnat, Got1, Got2, Gpdh1,
Gpo1, Gpo2, Gpo3, Gyc32E, Gyc76C, Gyc88E, Gyc89Da, Gyc89Db, Gycalpha99B, Gycbeta100B, Hex-A, Hex-C, Hex-t2, HINT1, Hmgcr, Hmgs, Idh, knon, l(2)k01209, Ldh, Mdh1, Mdh2, Men, Men-b, Mesh1,
mmy, Mpi, mt:ATPase6, mt:ATPase8, muc, Mvd, Mvk, Naam, Nadk1a, Nadk1b, Nadk2, Nadsyn, Nagk, NANS, Naprt, Naxd, Neb-cGP, nmdyn-D6, nmdyn-D7, Nmnat, nst, Nt5b, NT5E-2, NTPase, Ogdh,
Oscillin, Paics, Papss, Parg, Pde11, Pde1c, Pde6, Pde8, Pde9, pdgy, Pdha, Pdhb, Pdk, Pdp, Pfas, Pfk, Pgd, Pgi, Pgk, Pgls, Pglym78, Pglym87, Pgm1, Pmm2, Pmvk,
Ppat-Dpck, Ppcdc, Ppcs, Prat, Prat2, Prps, PyK, r, r-l, ras, Rfk, Rift, Rpe, Rpi, rut, Sarm, ScsbetaA, ScsbetaG, scu, SdhAL, SdhBL, SdhCL, SdhD, sdt, sgl,
Sgp, su(r), sun, Taldo, Targ, Tpi, Ts, Uck, Uggt, UGP, Uxs, veil, Vha55, Vha68-1, Vha68-2, Vha68-3, wat, Zw
